Organism: Homo sapiens
Source: miEAA, miRPathDB GO Biological process mature

microRNAs (20):
hsa-miR-19b-3p, hsa-miR-143-3p, hsa-miR-155-5p, hsa-miR-574-3p, hsa-miR-130a-3p, hsa-miR-125a-5p, hsa-miR-19a-3p, hsa-miR-34a-5p, hsa-miR-138-5p, hsa-miR-206, hsa-miR-133b, hsa-miR-199a-5p, hsa-miR-126-3p, hsa-miR-21-5p, hsa-miR-146a-5p, hsa-miR-145-5p, hsa-miR-196b-5p, hsa-miR-451a, hsa-miR-101-3p, hsa-miR-22-3p

microRNA set: cellular response to mechanical stimulus
